Organism: Saccharomyces cerevisiae S288C
Source: Gene Ontology annotations
Aspect: molecular function
Evidence codes: IBA biological aspect of ancestor; IDA direct assay; IPI physical interaction

Genes annotated directly (8):
- CIN5 (Cin5p): enables, IDA PMID:21552514
- GTS1 (Gts1p): enables, IPI with SFL1 (has input SFL1) PMID:16911513
- NRM1 (Nrm1p): enables, IPI with MBP1 (has input MBP1) PMID:16916637
- SPT15 (TATA-binding protein): enables, IPI with UniProtKB:P23441 PMID:9425125
- SRB4 (Srb4p): enables, IDA PMID:9660972
- UME6 (DNA-binding transcriptional regulator UME6): enables, IDA PMID:11081629; IPI with SIN3 (has input SIN3) PMID:9150136
- YBP1 (Ybp1p): enables, IDA (part of protein-containing complex assembly) PMID:28628095; IBA
- YBP2 (Ybp2p): enables, IBA

Further genes annotated to more specific terms (40):
MET28, CUP9, SUT1, GCN4, TAF4, SKO1, RAP1, GCR2, BMH1, SIN4, RPA12, MOT3, SWI1, LEO1, WHI5, HAP4, GAL80, GAL4, SNF2, CBF1, FKH2, TAF6, TAF12, ADR1, RTG3,
RGR1, MCM1, THI3, GRX4, GAL11, SNF5, GRX3, SPN1, CTR9, MED2, SFL1, PGD1, MET32, SRB7, NRG1

GO term: DNA-binding transcription factor binding
Binding to a DNA-binding transcription factor, a protein that interacts with a specific DNA sequence (sometimes referred to as a motif) within the regulatory region of a gene to modulate transcription.
Identifier: GO:0140297
Parent terms: is a transcription factor binding
Child terms with annotated genes: RNA polymerase II-specific DNA-binding transcription factor binding (41)
